YKG1
Homo sapiens, Harmonizome dataset CCLE Cell Line Gene CNV Profiles

A immortal human brain-derived cell line cell that has the characteristics: Human cell line derived from glioblastoma. TKG0453(Deposited from Tohoku Univ.). (Cell Line Ontology, CLO_0050640)

Set type: cell line
Association: gene-cell line associations by copy number variation of gene across cell lines
Measurement: copy number variation by microarray

High copy number (18):
CCL4L1, CCL4L2, CCL3L1, CCL3L3, SNX18, NEFH, GREM1, LINC00910, SCG5, FMN1, SYT2, MON1B, WHAMMP1, GUSBP4, ARHGAP11A, SETD4, CBR1, CBR3

Low copy number (167):
COMMD1, NOL10, NUTM2A-AS1, CDC42BPB, GDI2, TASOR2, KLRC2, DCHS1, TPP1, TAF10, RRP8, ILK, C1orf185, SPRNP1, ATXN1, DIS3L2, NUTM2G, CERKL, SYCE1, DNHD1, XKR4, LTBP1, LOC728554, MIR5009, BCL11B,
CHIA, LPP, FGF14, CHIAP2, BCAS1, TRIM77, FRMPD2B, CDKN2C, FAF1, CPNE4, PPP2R2C, HPSE2, FGF19, LTO1, CCND1, TOP6BL, RCE1, LRFN4, SSH3, ANKRD13D, BRMS1, B3GNT1, RIN1, SLC29A2, CD248,
MYEOV, NDUFV1, DOC2GP, NUDT8, ACY3, TBX10, GSTP1, CDK2AP2, GPR152, RPS6KB2, TMEM134, PTPRCAP, CABP4, CORO1B, CARNS1, CABP2, TBC1D10C, PPP1CA, RAD9A, CLCF1, ALDH3B2, ACTN3, RBM14, CCDC87, CCS,
ZDHHC24, RBM4, RBM4B, RBM14-RBM4, SPTBN2, C11orf86, PC, FGF4, BANF1, GAL3ST3, CST6, EIF1AD, CATSPER1, SF3B2, BBS1, NPAS4, YIF1A, CNIH2, PACS1, TMEM151A, KLC2, RAB1B, UPK3B, KDM2A, GRK2,
GALNT15, AIP, PITPNM1, POLD4, SART1, PELI3, MRPL11, RHOD, FGF3, DPP3, KAT5, RNASEH2C, AP5B1, TSGA10IP, ASAH2, CTSF, MRGPRF, SYT12, CAMTA1, SNX32, C11orf68, DRAP1, FIBP, CTSW, CCDC85B,
FOSL1, MRGPRD, TPCN2, C11orf24, MUS81, KCNK7, MIR548K, FADD, LOC100130987, PPFIA1, CTTN, IGHMBP2, CFL1, ANO1, MRPL21, SCYL1, MIR4691, ALDH3B1, NDUFS8, EHBP1L1, FAM89B, ZNRD2, ZNRD2-DT, SIPA1, RELA,
MIR4489, MIR4690, MAP3K11, MIR4756, LTBP3, TCIRG1, KMT5B, MALAT1, MIR612, PCNX3, OVOL1, EFEMP2, CDC42EP2, GAL, TESMIN, POLA2, NEAT1
